Gene set: host-mediated suppression of symbiont invasion
Species: Homo sapiens
Database: Harmonizome dataset GO Biological Process Annotations 2025
Link: http://amigo.geneontology.org/amigo/term/GO:0046597
Set type: biological process
Association: gene-biological process associations from curated gene annotations
Measurement: association by literature curation

Genes (20):
- APCS (amyloid P component, serum)
- CD74 (CD74 molecule)
- CIITA (class II major histocompatibility complex transactivator)
- FCN1 (ficolin 1)
- FCN3 (ficolin 3)
- GSN (gelsolin)
- IFITM1 (interferon induced transmembrane protein 1)
- IFITM2 (interferon induced transmembrane protein 2)
- IFITM3 (interferon induced transmembrane protein 3)
- IFNA2 (interferon alpha 2)
- LRRC15 (leucine rich repeat containing 15)
- LY6E (lymphocyte antigen 6 family member E)
- MID2 (midline 2)
- MSANTD3-TMEFF1 (MSANTD3-TMEFF1 readthrough)
- PTX3 (pentraxin 3)
- SNX3 (sorting nexin 3)
- TRIM11 (tripartite motif containing 11)
- TRIM26 (tripartite motif containing 26)
- TRIM31 (tripartite motif containing 31)
- TRIM5 (tripartite motif containing 5)
